Organism: Homo sapiens
Source: Enrichr library BioPlex 2017
Set type: proteins that physically interact with the named protein or belong to its complex
Resource: http://bioplex.hms.harvard.edu/

Genes (13):
DBF4 PIP4K2A ACTL6A ZCCHC7 SNRNP27 ARRB1 FGB GTF2E2 SERPINB5 ID2 KLHL20 MBD5 HOXB5

Gene list: HDGFRP2
